GO term: dolichol-linked oligosaccharide biosynthetic process
Species: Candida albicans SC5314
Database: Gene Ontology annotations
Description: The chemical reactions and pathways resulting in the formation of dolichol-linked oligosaccharide, usually by a stepwise addition of glycosyl chains to endoplasmic reticulum membrane-bound dolichol-P.
Identifier: GO:0006488
Synonyms: dolichol-linked oligosaccharide anabolism; dolichol-linked oligosaccharide biosynthesis; dolichol-linked oligosaccharide formation; dolichol-linked oligosaccharide synthesis; N-linked glycan precursor biosynthesis; N-linked glycan precursor biosynthetic process
Parent terms: is a carbohydrate derivative biosynthetic process; part of protein N-linked glycosylation
Aspect: biological process
Evidence codes: IBA biological aspect of ancestor; IEA electronic annotation; IMP mutant phenotype

Genes annotated directly (6):
- ALG11 (alpha-1,2-mannosyltransferase): acts upstream of or within, IEA | involved in, IBA
- ALG5 (dolichyl-phosphate beta-glucosyltransferase): acts upstream of or within, IEA | involved in, IBA
- ALG6 (dolichyl-P-Glc:Man(9)GlcNAc(2)-PP-dolichol alpha-1,3-glucosyltransferase): acts upstream of or within, IEA | involved in, IBA
- DPM1 (dolichyl-phosphate beta-D-mannosyltransferase): acts upstream of or within, IMP PMID:26299246 | involved in, IBA
- DPM2 (Dpm2p): acts upstream of or within, IMP PMID:26299246
- DPM3 (Dpm3p): acts upstream of or within, IMP PMID:26299246

Genes annotated directly: acts upstream of or within, IEA (5):
- ALG7 (UDP-N-acetylglucosamine--dolichyl-phosphate N-acetylglucosaminephosphotransferase)
- CAALFM_C604340WA (dolichyl-P-Man:Man(5)GlcNAc(2)-PP-dolichol alpha-1,3-mannosyltransferase)
- CAALFM_CR04280CA (glycolipid translocation protein)
- DIE2 (dolichyl-P-Glc:Glc(2)Man(9)GlcNAc(2)-PP-dolichol alpha-1,2- glucosyltransferase)
- OCH1 (Och1p)

Genes annotated directly: involved in, IBA (4):
ALG2 ALG8 CAALFM_C210790CA DFG10
